Relations of Homo sapiens FADS6 in curated interaction databases, through Pathway Commons

FADS6 interacts with ARFIP2 (IntAct/BioGRID) [PMID 32296183]; CYSRT1 (IntAct/BioGRID) [PMID 32296183]; DIABLO (IntAct/BioGRID) [PMID 32296183]; FHL3 (IntAct/BioGRID) [PMID 32296183]; GAD2 (IntAct/BioGRID) [PMID 32296183]; INPP5K (IntAct/BioGRID) [PMID 32296183]; KRTAP1-5 (IntAct) [PMID 32296183]; KRTAP10-7 (IntAct/BioGRID) [PMID 32296183]; KRTAP10-8 (IntAct/BioGRID) [PMID 32296183]; KRTAP3-3 (IntAct/BioGRID) [PMID 32296183]; KRTAP6-3 (BioGRID) [PMID 32296183]; MDFI (IntAct/BioGRID) [PMID 32296183]; MTERF3 (IntAct/BioGRID) [PMID 32296183]; PBX3 (IntAct/BioGRID) [PMID 32296183]; PNKP (IntAct/BioGRID) [PMID 32296183]; RCHY1 (BioGRID) [PMID 21988832]; TMEM14B (IntAct/BioGRID) [PMID 32296183]; TNS2 (IntAct) [PMID 32296183]; TRIM32 (IntAct/BioGRID) [PMID 32296183]; TTPA (IntAct/BioGRID) [PMID 32296183]; UBASH3A (IntAct/BioGRID) [PMID 32296183].